Gene set: MP_ABNORMAL_CELLULAR_RESPONSE_TO_DNA_DAMAGING_AGENT
Species: Mus musculus
Database: MSigDB 2026.2.Mm, Mammalian Phenotype Ontology
Description: any anomaly in the physiological changes in a cell induced by an agent that damages DNA
Exact source: MP:0014820

Members (31):
- Abraxas1 (BRCA1 A complex subunit)
- Abraxas2 (BRISC complex subunit)
- Aktip (AKT interacting protein)
- Alkbh7 (alkB homolog 7)
- Atmin (ATM interactor)
- Atr (ataxia telangiectasia and Rad3 related)
- Bard1 (BRCA1 associated RING domain 1)
- Brip1 (BRCA1 interacting protein C-terminal helicase 1)
- Chd2 (chromodomain helicase DNA binding protein 2)
- Ddias (DNA damage-induced apoptosis suppressor)
- Dino (damage induced long noncoding RNA)
- Ercc4 (excision repair cross-complementing rodent repair deficiency, complementation group 4)
- Fan1 (FANCD2/FANCI-associated nuclease 1)
- Fancc (Fanconi anemia, complementation group C)
- Fancd2 (Fanconi anemia, complementation group D2)
- Fanci (Fanconi anemia, complementation group I)
- Fancm (Fanconi anemia, complementation group M)
- Fen1 (flap structure specific endonuclease 1)
- Glipr1 (GLI pathogenesis related 1)
- Mtf1 (metal response element binding transcription factor 1)
- Oma1 (OMA1 zinc metallopeptidase)
- Pole4 (polymerase (DNA-directed), epsilon 4 (p12 subunit))
- Prkdc (protein kinase, DNA activated, catalytic polypeptide)
- Rad51d (RAD51 paralog D)
- Rfwd3 (ring finger and WD repeat domain 3)
- Sirt6 (sirtuin 6)
- Smc1a (structural maintenance of chromosomes 1A)
- Tigar (Trp53 induced glycolysis regulatory phosphatase)
- Trp53 (transformation related protein 53)
- Trp53bp1 (transformation related protein 53 binding protein 1)
- Vcpip1 (valosin containing protein (p97)/p47 complex interacting protein 1)
